microRNA set: modification of synaptic structure
Species: Homo sapiens
Database: miEAA, miRPathDB GO Biological process mature

microRNAs (5):
hsa-miR-218-5p, hsa-miR-9-5p, hsa-miR-200a-3p, hsa-miR-6881-5p, hsa-miR-31-5p
